Factor: RARA (retinoic acid receptor alpha) (part 7 of 8)
Species: Homo sapiens
Database: GTRD 20.06
Method: at least one ChIP-seq meta-cluster of the factor in the promoter, -1000 to +100 bp from the transcription start site

Bound genes, continued:
PPP1R13B-DT, PPP1R13L, PPP1R14B, PPP1R14B-AS1, PPP1R14C, PPP1R15A, PPP1R15B, PPP1R16A, PPP1R16B, PPP1R18, PPP1R1AP1, PPP1R1C, PPP1R2, PPP1R21, PPP1R26, PPP1R26-AS1, PPP1R26P1, PPP1R27, PPP1R2B, PPP1R35, PPP1R35-AS1, PPP1R36, PPP1R37, PPP1R3B, PPP1R3C,
PPP1R3D, PPP1R3E, PPP1R3F, PPP1R42, PPP1R7, PPP1R8, PPP1R9A, PPP1R9B, PPP2CA, PPP2CB, PPP2R1A, PPP2R1B, PPP2R2A, PPP2R2B, PPP2R2B-IT1, PPP2R2D, PPP2R3A, PPP2R3B, PPP2R3C, PPP2R5A, PPP2R5B, PPP2R5C, PPP2R5CP, PPP2R5D, PPP2R5E,
PPP3CA, PPP3CA-DT, PPP3CB, PPP3CB-AS1, PPP3CC, PPP3R1, PPP4C, PPP4R1, PPP4R2, PPP4R3A, PPP4R3B, PPP4R3B-DT, PPP4R4, PPP5C, PPP5D1P, PPP6C, PPP6R1, PPP6R2, PPP6R3, PPRC1, PPT1, PPT2, PPT2-EGFL8, PPTC7, PPWD1,
PQBP1, PRADC1, PRAF2, PRAG1, PRAM1, PRAME, PRAME-AS, PRANCR, PRAP1, PRC1, PRCC, PRCD, PRCP, PRDM1, PRDM10, PRDM10-DT, PRDM11, PRDM12, PRDM13, PRDM15, PRDM16, PRDM2, PRDM4, PRDM5, PRDM6-AS1,
PRDM8, PRDX1, PRDX2, PRDX3, PRDX4, PRDX5, PRDX6, PREB, PRELID1, PRELID1P1, PRELID1P7, PRELID2, PRELID3A, PRELID3B, PREP, PREPL, PREX1, PREX2, PRF1, PRH1, PRH1-PRR4, PRICKLE1, PRICKLE2, PRICKLE2-AS3, PRICKLE2-DT,
PRICKLE3, PRIM1, PRIM2, PRIMA1, PRIMPOL, PRKAA1, PRKAA2, PRKAB1, PRKAB1-AS1, PRKAB2, PRKACA, PRKACB, PRKAG1, PRKAG2, PRKAG2-AS2, PRKAG3, PRKAR1A, PRKAR1B, PRKAR1B-AS1, PRKAR1B-AS2, PRKAR2A, PRKAR2A-AS1, PRKAR2B, PRKCB, PRKCD,
PRKCE, PRKCG, PRKCH, PRKCH-AS2, PRKCI, PRKCQ, PRKCQ-AS1, PRKCSH, PRKCZ, PRKCZ-AS1, PRKCZ-DT, PRKD2, PRKD3, PRKD3-DT, PRKDC, PRKG1, PRKG1-AS1, PRKG2-AS1, PRKN, PRKRA, PRKRIP1, PRKX, PRLHR, PRLR, PRM3,
PRMT1, PRMT2, PRMT2IP, PRMT3, PRMT5, PRMT5-DT, PRMT6, PRMT7, PRMT9, PRND, PRNP, PRO1804, PROB1, PROC, PROCA1, PROCR, PRODH2, PROKR1, PROM1, PROM2, PRORP, PRORSD1P, PROS1, PROSER1, PROSER2,
PROSER2-AS1, PROSER3, PROX1, PROX1-AS1, PROZ, PRP4K, PRPF18, PRPF19, PRPF3, PRPF31, PRPF38A, PRPF39, PRPF39-DT, PRPF4, PRPF40A, PRPF40B, PRPF6, PRPF8, PRPS2, PRPSAP1, PRPSAP2, PRR11, PRR12, PRR13, PRR14,
PRR14L, PRR16, PRR19, PRR23A, PRR23E, PRR29, PRR29-AS1, PRR3, PRR35, PRR4, PRR5, PRR5-ARHGAP8, PRR5L, PRR7, PRRC1, PRRC2A, PRRC2B, PRRC2C, PRRG2, PRRG3, PRRT1, PRRT1B, PRRT2, PRRT4, PRRX1,
PRSS12, PRSS22, PRSS23, PRSS27, PRSS29P, PRSS35, PRSS36, PRSS42P, PRSS47P, PRSS48, PRSS51, PRSS54, PRSS56, PRSS57, PRTFDC1, PRTG, PRTN3, PRUNE1, PRUNE2, PRXL2A, PRXL2B, PRXL2C, PSAP, PSAT1, PSCA,
PSD, PSD2, PSD2-AS1, PSD3, PSD4, PSEN1, PSEN2, PSENEN, PSG8, PSIP1, PSKH1, PSKH2, PSMA1, PSMA2, PSMA3, PSMA3-AS1, PSMA4, PSMA5, PSMA6, PSMA7, PSMA8, PSMB1, PSMB10, PSMB2, PSMB3,
PSMB4, PSMB5, PSMB6, PSMB7, PSMB8, PSMB8-AS1, PSMB9, PSMC1, PSMC2, PSMC3, PSMC3IP, PSMC4, PSMC5, PSMC6, PSMD1, PSMD10, PSMD11, PSMD12, PSMD13, PSMD14, PSMD14-DT, PSMD2, PSMD3, PSMD4, PSMD5,
PSMD6, PSMD6-AS1, PSMD7, PSMD7-DT, PSMD8, PSMD9, PSME1, PSME2, PSME2P3, PSME3, PSME3IP1, PSME4, PSMF1, PSMG1, PSMG2, PSMG3, PSMG3-AS1, PSMG4, PSORS1C1, PSPC1, PSPH, PSRC1, PSTK, PSTPIP1, PSTPIP2,
PTAFR, PTAR1, PTBP1, PTBP2, PTBP3, PTCD1, PTCD2, PTCD3, PTCH1, PTCH2, PTCHD4, PTDSS1, PTDSS2, PTEN, PTER, PTF1A, PTGDR, PTGER1, PTGER2, PTGER4, PTGES2, PTGES2-DT, PTGES3, PTGES3L, PTGES3L-AARSD1,
PTGES3P4, PTGR2, PTGR3, PTGS1, PTGS2, PTH1R, PTHLH, PTK2, PTK2B, PTK6, PTK7, PTMA, PTMS, PTOV1, PTOV1-AS1, PTP4A1, PTP4A2, PTP4A3, PTPA, PTPMT1, PTPN1, PTPN11, PTPN12, PTPN13, PTPN14,
PTPN18, PTPN2, PTPN20, PTPN21, PTPN22, PTPN23, PTPN23-DT, PTPN4, PTPN5, PTPN6, PTPN7, PTPN9, PTPRA, PTPRB, PTPRCAP, PTPRD-AS1, PTPRE, PTPRF, PTPRG, PTPRG-AS1, PTPRH, PTPRJ, PTPRK, PTPRM, PTPRN,
PTPRN2, PTPRQ, PTPRS, PTPRT-DT, PTPRU, PTPRVP, PTPRZ1, PTRH1, PTRH2, PTRHD1, PTS, PTTG1, PTTG1IP, PTX3, PTX4, PUDP, PUF60, PUM1, PUM2, PUM3, PURA, PURB, PURG, PURPL, PUS1,
PUS10, PUS3, PUS7, PUS7L, PUSL1, PVALB, PVR, PVT1, PWP1, PWP2, PWWP2A, PWWP2B, PWWP3A, PXDC1, PXK, PXMP2, PXMP4, PXN, PXN-AS1, PXT1, PXYLP1, PYCARD, PYCARD-AS1, PYCR1, PYCR2,
PYCR3, PYGB, PYGL, PYGM, PYGO2, PYM1, PYROXD1, PYROXD2, PYURF, PYY, QARS1, QDPR, QKI, QNG1, QPCTL, QPRT, QRFPR, QRICH1, QRICH2, QRSL1, QSER1, QSOX1, QSOX2, QTGAL, QTMAN,
QTMAN-AS1, QTRT1, QTRT2, R3HCC1, R3HCC1L, R3HDM1, R3HDM2, R3HDM2-DT, R3HDM4, RAB10, RAB11A, RAB11B, RAB11B-AS1, RAB11FIP1, RAB11FIP2, RAB11FIP3, RAB11FIP4, RAB11FIP5, RAB12, RAB14, RAB17, RAB17-DT, RAB18, RAB1A, RAB1B,
RAB20, RAB21, RAB22A, RAB23, RAB24, RAB26, RAB27A, RAB27B, RAB28, RAB29, RAB2A, RAB2B, RAB30, RAB30-DT, RAB31, RAB32, RAB33A, RAB33B, RAB33B-AS1, RAB34, RAB35, RAB35-AS1, RAB37, RAB38, RAB39A,
RAB3A, RAB3C, RAB3D, RAB3GAP1, RAB3GAP2, RAB3IL1, RAB3IP, RAB3IP-DT, RAB40B, RAB40C, RAB42, RAB43, RAB44, RAB4A, RAB4A-AS1, RAB4B, RAB5A, RAB5B, RAB5C, RAB5IF, RAB6A, RAB7A, RAB7B, RAB8A, RAB8B,
RAB9A, RABAC1, RABEP1, RABEP2, RABEPK, RABGAP1, RABGAP1L, RABGAP1L-AS1, RABGAP1L-DT, RABGEF1, RABGGTA, RABGGTB, RABIF, RABL2A, RABL2B, RABL6, RAC1, RAC2, RAC3, RACGAP1, RACK1, RACK1P2, RAD1, RAD17, RAD18,
RAD21, RAD21-AS1, RAD21L1, RAD23A, RAD23B, RAD50, RAD51, RAD51-AS1, RAD51B, RAD51C, RAD51D, RAD52, RAD54B, RAD54L, RAD9A, RAD9B, RADIL, RAE1, RAET1E, RAET1E-AS1, RAET1G, RAET1K, RAF1, RAG1, RAG2,
RAI1, RAI14, RALA, RALB, RALBP1, RALGAPA1, RALGAPA1P1, RALGAPA2, RALGAPB, RALGDS, RALGPS1, RALGPS2, RALY, RALYL, RAMAC, RAMP1, RAMP2-AS1, RAMP3, RAN, RANBP1, RANBP10, RANBP17, RANBP2, RANBP3, RANBP3-DT,
RANBP6, RANBP9, RANGAP1, RANGRF, RAP1B, RAP1GAP, RAP1GAP2, RAP1GAP2-AS1, RAP1GDS1, RAP2A, RAP2B, RAP2C, RAP2C-AS1, RAPGEF1, RAPGEF2, RAPGEF3, RAPGEF4, RAPGEF5, RAPGEF6, RAPGEFL1, RAPH1, RAPSN, RARA, RARB, RARG,
RARS1, RARS2, RASA1, RASA2, RASA3, RASA4, RASAL1, RASAL2, RASAL2-AS1, RASAL3, RASD1, RASD2, RASEF, RASGEF1A, RASGEF1B, RASGEF1C, RASGRF1, RASGRP2, RASGRP3, RASGRP4, RASIP1, RASL10A, RASL10B, RASL11A, RASL11B,
RASL12, RASSF1, RASSF1-AS1, RASSF10, RASSF2, RASSF3, RASSF3-AS1, RASSF4, RASSF5, RASSF6, RASSF7, RASSF8, RASSF8-AS1, RAVER1, RAVER2, RB1, RB1-DT, RB1CC1, RBAK, RBAK-RBAKDN, RBBP4, RBBP5, RBBP6, RBBP7, RBBP8,
RBBP8NL, RBBP9, RBCK1, RBFA, RBFADN, RBFOX1, RBFOX2, RBFOX3, RBIS, RBKS, RBL1, RBL2, RBM10, RBM12, RBM12B, RBM12B-AS1, RBM12B-DT, RBM14, RBM14-RBM4, RBM15, RBM15-AS1, RBM15B, RBM17, RBM18, RBM19,
RBM20, RBM22, RBM23, RBM24, RBM25, RBM26, RBM26-AS1, RBM27, RBM27-POU4F3, RBM28, RBM33, RBM33-DT, RBM34, RBM38, RBM39, RBM4, RBM42, RBM43, RBM45, RBM46, RBM47, RBM48, RBM4B, RBM5, RBM6,
RBM7, RBM8A, RBMS1, RBMS2, RBMS3, RBMS3-AS3, RBMX, RBMX2, RBMXL1, RBMY2FP, RBP1, RBP4, RBPJ, RBPJL, RBPMS, RBPMS-AS1, RBPMS2, RBSN, RBX1, RC3H1, RC3H1-DT, RC3H2, RCAN1, RCAN2, RCAN2-DT,
RCAN3, RCBTB1, RCBTB2, RCC1, RCC1L, RCC2, RCCD1, RCE1, RCHY1, RCL1, RCN1, RCN2, RCN3, RCOR1, RCOR2, RCOR3, RCSD1, RDH10, RDH10-AS1, RDH11, RDH12, RDH13, RDH14, RDM1, RDM1P5,
RDUR, RDX, REC8, RECK, RECQL, RECQL4, RECQL5, REEP2, REEP3, REEP4, REEP5, REEP6, REL, REL-DT, RELA, RELB, RELCH, RELL1, RELL2, RELN, RELT, REN, RENBP, REPIN1, REPS1,
REPS2, RER1, RERE, RERG, RERGL, RESF1, RESP18, REST, RETN, RETREG1, RETREG2, RETREG3, RETSAT, REV1, REV3L, REX1BD, REXO1, REXO2, REXO4, REXO5, RF02164, RFC1, RFC2, RFC3, RFC4,
RFC5, RFESD, RFFL, RFK, RFNG, RFPL1, RFPL3, RFT1, RFTN1, RFWD3, RFX1, RFX2, RFX2-AS1, RFX3, RFX4, RFX5, RFX5-AS1, RFX6, RFX7, RFX8, RFXANK, RFXAP, RGCC, RGL1, RGL2,
RGL3, RGL4, RGMA, RGMB, RGMB-AS1, RGN, RGP1, RGPD8, RGS10, RGS12, RGS14, RGS16, RGS19, RGS2, RGS3, RGS5, RGS8, RGS9, RGS9BP, RHBDD1, RHBDD2, RHBDD3, RHBDF1, RHBDF2, RHBDL1,
RHBDL3, RHCE, RHCG, RHEB, RHEBL1, RHEX, RHNO1, RHOA, RHOB, RHOBTB1, RHOBTB2, RHOBTB2-AS1, RHOBTB3, RHOC, RHOD, RHOF, RHOG, RHOH, RHOQ, RHOT1, RHOT2, RHOU, RHOV, RHPN1, RHPN1-AS1,
RIBC1, RIBC2, RIC1, RIC8A, RIC8B, RICTOR, RIDA, RIDAP1, RIF1, RIGI, RILP, RILPL1, RILPL2, RIMKLA, RIMKLB, RIMOC1, RIMS1, RIMS2, RIMS3, RIN1, RIN2, RIN3, RING1, RINL, RINT1,
RIOK1, RIOK2, RIOK3, RIOX1, RIOX2, RIPK1, RIPK2, RIPK3, RIPK4, RIPOR1, RIPOR2, RIPOR3, RIT1, RITA1, RLF, RLIG1, RLIM, RMC1, RMDN1, RMDN2, RMDN3, RMI1, RMI2, RMND1, RMND5A,
RMND5B, RMP24, RMP64, RMRP, RMST, RN7SK, RN7SKP114, RN7SKP122, RN7SKP128, RN7SKP175, RN7SKP192, RN7SKP193, RN7SKP233, RN7SKP234, RN7SKP241, RN7SKP276, RN7SKP46, RN7SKP57, RN7SKP92, RN7SL1, RN7SL105P, RN7SL132P, RN7SL160P, RN7SL181P, RN7SL187P,
RN7SL2, RN7SL211P, RN7SL263P, RN7SL266P, RN7SL267P, RN7SL3, RN7SL326P, RN7SL335P, RN7SL338P, RN7SL346P, RN7SL363P, RN7SL366P, RN7SL398P, RN7SL444P, RN7SL445P, RN7SL471P, RN7SL484P, RN7SL494P, RN7SL496P, RN7SL521P, RN7SL525P, RN7SL555P, RN7SL571P, RN7SL621P, RN7SL644P,
RN7SL648P, RN7SL653P, RN7SL684P, RN7SL688P, RN7SL692P, RN7SL708P, RN7SL736P, RN7SL752P, RN7SL769P, RN7SL774P, RN7SL784P, RN7SL807P, RN7SL831P, RN7SL832P, RN7SL835P, RN7SL838P, RN7SL850P, RNA5S12, RNA5S17, RNA5S6, RNA5SP146, RNA5SP155, RNA5SP158, RNA5SP171, RNA5SP175,
RNA5SP18, RNA5SP19, RNA5SP207, RNA5SP208, RNA5SP21, RNA5SP211, RNA5SP221, RNA5SP222, RNA5SP249, RNA5SP257, RNA5SP266, RNA5SP283, RNA5SP31, RNA5SP321, RNA5SP324, RNA5SP330, RNA5SP331, RNA5SP353, RNA5SP358, RNA5SP424, RNA5SP428, RNA5SP429, RNA5SP434, RNA5SP440, RNA5SP477,
RNA5SP478, RNA5SP481, RNA5SP528, RNA5SP532, RNA5SP60, RNA5SP89, RNASE11, RNASE2, RNASE4, RNASEH1, RNASEH1-DT, RNASEH2A, RNASEH2B, RNASEH2C, RNASEK, RNASEK-C17orf49, RNASET2, RND1, RND2, RND3, RNF10, RNF103, RNF103-CHMP3, RNF11, RNF111,
RNF113A, RNF114, RNF115, RNF121, RNF122, RNF123, RNF126, RNF128, RNF13, RNF130, RNF135, RNF138, RNF139, RNF139-DT, RNF14, RNF141, RNF144A, RNF144B, RNF145, RNF146, RNF149, RNF151, RNF152, RNF157, RNF157-AS1,
RNF166, RNF167, RNF168, RNF169, RNF170, RNF180, RNF181, RNF187, RNF19A, RNF19B, RNF2, RNF20, RNF207, RNF208, RNF212, RNF213, RNF213-AS1, RNF214, RNF215, RNF216, RNF216P1, RNF220, RNF222, RNF223, RNF224,
RNF225, RNF227, RNF24, RNF25, RNF26, RNF31, RNF32, RNF32-DT, RNF34, RNF38, RNF39, RNF4, RNF40, RNF41, RNF43, RNF44, RNF5, RNF6, RNF7, RNF8, RNFT1, RNFT1-DT, RNFT2, RNGTT, RNH1,
RNLS, RNMT, RNPC3, RNPC3-DT, RNPEP, RNPEPL1, RNPS1, RNU1-1, RNU1-103P, RNU1-123P, RNU1-2, RNU1-23P, RNU1-38P, RNU1-6P, RNU1-93P, RNU11, RNU12, RNU2-10P, RNU2-17P, RNU2-19P, RNU2-2, RNU2-63P, RNU2-6P, RNU4-1, RNU4-18P,
RNU4-2, RNU4-41P, RNU4ATAC, RNU5A-1, RNU5B-1, RNU5D-1, RNU5E-1, RNU5E-4P, RNU5E-6P, RNU5F-1, RNU5F-2P, RNU5F-4P, RNU6-1, RNU6-1013P, RNU6-1025P, RNU6-1031P, RNU6-1039P, RNU6-1051P, RNU6-1059P, RNU6-1068P, RNU6-1105P, RNU6-1106P, RNU6-1107P, RNU6-1109P, RNU6-1115P,
RNU6-1121P, RNU6-112P, RNU6-1131P, RNU6-1154P, RNU6-1160P, RNU6-1213P, RNU6-1233P, RNU6-1251P, RNU6-1260P, RNU6-1262P, RNU6-1273P, RNU6-1276P, RNU6-1290P, RNU6-1306P, RNU6-1322P, RNU6-1327P, RNU6-1333P, RNU6-180P, RNU6-189P, RNU6-2, RNU6-230P, RNU6-237P, RNU6-243P, RNU6-262P, RNU6-263P,
RNU6-287P, RNU6-304P, RNU6-313P, RNU6-316P, RNU6-317P, RNU6-323P, RNU6-327P, RNU6-365P, RNU6-369P, RNU6-397P, RNU6-40P, RNU6-433P, RNU6-450P, RNU6-468P, RNU6-490P, RNU6-509P, RNU6-514P, RNU6-547P, RNU6-559P, RNU6-563P, RNU6-564P, RNU6-599P, RNU6-615P, RNU6-623P, RNU6-645P,
RNU6-65P, RNU6-667P, RNU6-672P, RNU6-678P, RNU6-693P, RNU6-696P, RNU6-7, RNU6-728P, RNU6-739P, RNU6-745P, RNU6-784P, RNU6-8, RNU6-813P, RNU6-821P, RNU6-826P, RNU6-869P, RNU6-874P, RNU6-880P, RNU6-886P, RNU6-9, RNU6-925P, RNU6-927P, RNU6-92P, RNU6-939P, RNU6-951P,
RNU6-953P, RNU6-992P, RNU6-993P, RNU6ATAC, RNU6ATAC32P, RNU6ATAC34P, RNU7-1, RNU7-156P, RNU7-160P, RNU7-182P, RNU7-183P, RNU7-27P, RNU7-35P, RNU7-51P, RNU7-54P, RNU7-66P, RNU7-70P, RNU7-77P, RNVU1-14, RNVU1-15, RNVU1-19, RNVU1-2, RNVU1-21, RNVU1-23, RNVU1-24,
RNVU1-27, RNVU1-28, RNVU1-3, RNVU1-34, RNVU1-6, RNVU1-7, RNY1, RNY1P5, RNY3, RNY3P11, RNY3P16, RNY4, RNY4P10, RO60, ROBO1, ROBO2, ROBO3, ROBO4, ROCK1, ROCK1P1, ROCK2, ROGDI, ROM1, ROMO1, ROPN1L,
ROR2, RORA, RORA-AS1, RORB, RORC, ROS1, RP1, RP1L1, RP2, RP9, RP9P, RPA1, RPA2, RPA3, RPAIN, RPAP1, RPAP2, RPAP3, RPE, RPEL1, RPF1, RPF2, RPGR, RPGRIP1, RPGRIP1L,
RPH3A, RPH3AL, RPIA, RPL10, RPL10A, RPL10AP4, RPL10P15, RPL11, RPL12, RPL12P3, RPL12P46, RPL13, RPL13A, RPL13P5, RPL14, RPL15, RPL17, RPL17-C18orf32, RPL17P18, RPL18, RPL18A, RPL18AP2, RPL18P11, RPL18P13, RPL19,
RPL19P11, RPL19P14, RPL21, RPL21P100, RPL21P37, RPL21P42, RPL21P43, RPL21P78, RPL21P92, RPL22, RPL22L1, RPL22P19, RPL23, RPL23A, RPL23AP18, RPL23AP21, RPL23AP42, RPL23AP5, RPL23AP7, RPL23AP79, RPL23AP82, RPL23P8, RPL24, RPL26, RPL26L1,
RPL26L1-AS1, RPL26P5, RPL27, RPL27A, RPL28, RPL29, RPL3, RPL30, RPL31, RPL31P11, RPL31P24, RPL31P25, RPL31P36, RPL31P38, RPL32, RPL32P19, RPL32P20, RPL32P3, RPL34, RPL34-DT, RPL34P1, RPL34P29, RPL35, RPL35A, RPL35AP17,
RPL36, RPL36A, RPL36A-HNRNPH2, RPL36AL, RPL36AP21, RPL36P12, RPL36P20, RPL37, RPL37A, RPL37A-DT, RPL38, RPL39, RPL39L, RPL3L, RPL3P4, RPL4, RPL41, RPL4P6, RPL5, RPL6, RPL7, RPL7A, RPL7AP8, RPL7L1, RPL7L1P12,
RPL7P17, RPL7P3, RPL7P30, RPL7P44, RPL8, RPL9, RPL9P14, RPL9P25, RPLP0, RPLP0P10, RPLP0P12, RPLP1, RPLP2, RPLP2P4, RPN1, RPN2, RPP14, RPP21, RPP25L, RPP30, RPP38, RPP38-DT, RPP40, RPPH1, RPRD1A,
RPRD1B, RPRD2, RPRM, RPS10, RPS10-NUDT3, RPS11, RPS12, RPS13, RPS13P2, RPS13P8, RPS14, RPS15, RPS15A, RPS15AP1, RPS15AP4, RPS15P5, RPS15P6, RPS15P7, RPS16, RPS17, RPS17P6, RPS18, RPS18P1, RPS18P8, RPS19,
RPS19BP1, RPS2, RPS20, RPS20P28, RPS20P29, RPS21, RPS21-DT, RPS23, RPS24, RPS24P10, RPS25, RPS26, RPS26P21, RPS26P9, RPS27, RPS27A, RPS27AP4, RPS27L, RPS27P18, RPS27P30, RPS28, RPS29, RPS2P1, RPS2P11, RPS2P24,
RPS2P29, RPS2P31, RPS2P32, RPS2P33, RPS2P34, RPS2P37, RPS2P40, RPS3, RPS3A, RPS4X, RPS4XP12, RPS4XP16, RPS4Y1, RPS5, RPS6, RPS6KA1, RPS6KA2, RPS6KA3, RPS6KA4, RPS6KA5, RPS6KB1, RPS6KB2, RPS6KC1, RPS6KL1, RPS7,
RPS7P1, RPS8, RPS9, RPSA, RPSAP17, RPSAP31, RPSAP54, RPSAP62, RPSAP65, RPTOR, RPUSD1, RPUSD2, RPUSD3, RPUSD4, RRAGA, RRAGB, RRAGC, RRAGC-DT, RRAGD, RRAS, RRAS2, RRBP1, RREB1, RRM1, RRM2,
RRM2B, RRN3, RRN3P1, RRP1, RRP12, RRP15, RRP1B, RRP36, RRP7A, RRP7BP, RRP8, RRP9, RRS1, RRS1-DT, RSAD1, RSAD2, RSBN1, RSBN1L, RSF1, RSL1D1, RSL24D1, RSPH1, RSPH1-DT, RSPH10B, RSPH10B2,
RSPH14, RSPH3, RSPH4A, RSPH6A, RSPO1, RSPO2, RSPO4, RSPRY1, RSRC1, RSRC2, RSRP1, RSU1, RTBDN, RTBDN-AS1, RTCA, RTEL1, RTEL1-TNFRSF6B, RTF1, RTF2, RTKN, RTKN2, RTL10, RTL5, RTL6, RTL8A,
RTL8C, RTN1, RTN2, RTN3, RTN4, RTN4IP1, RTN4R, RTN4RL1, RTN4RL2, RTP3, RTP4, RTRAF, RTTN, RUBCN, RUBCNL, RUFY1, RUFY2, RUFY3, RUMY1, RUMY2, RUNDC1, RUNDC3A, RUNX1T1, RUNX2, RUNX3,
RUSC1, RUSC1-AS1, RUSC2, RUSF1, RUSF1-DT, RUVBL1, RUVBL2, RWDD1, RWDD2A, RWDD3, RWDD3-DT, RWDD4, RXFP3, RXFP4, RXRA, RXRB, RXRG, RXYLT1, RYK, RYR1, S100A10, S100A11, S100A12, S100A13, S100A14,
S100A16, S100A2, S100A3, S100A4, S100A5, S100A6, S100A9, S100B, S100P, S100PBP, S100Z, S1PR1, S1PR2, S1PR3, S1PR4, S1PR5, SAA4, SAAL1, SAC3D1, SACK1A, SACK1C, SACK1D, SACK1E, SACK1F, SACK1G,
SACK1H, SACM1L, SACS, SAE1, SAFB, SAFB2, SAG, SALL1, SALL2, SALL3, SALL4, SALL4P5, SALRNA2, SAMD10, SAMD11, SAMD13, SAMD14, SAMD15, SAMD3, SAMD4A, SAMD4B, SAMD5, SAMD8, SAMHD1, SAMM50,
SAMSN1, SAMTOR, SANBR, SAP130, SAP18, SAP25, SAP30, SAP30-DT, SAP30BP, SAP30L, SAP30L-AS1, SAPCD2, SAR1A, SAR1B, SARAF, SARDH, SARM1, SARNP, SARS1, SARS2, SART1, SART3, SASH1, SASH3, SASS6,
SAT1, SAT1-DT, SAT2, SATB1, SATB2, SATB2-AS1, SAV1, SAXO1, SAXO2, SAXO3, SAXO4, SAXO5, SAXO6, SAYSD1, SBDS, SBDSP1, SBF1, SBF2, SBF2-AS1, SBNO1, SBNO1-AS1, SBNO2, SC5D, SCAANT1, SCAF1,
SCAF11, SCAF4, SCAF8, SCAI, SCAMP1, SCAMP1-AS1, SCAMP2, SCAMP3, SCAMP4, SCAMP5, SCAND1, SCAND3, SCAND3-AS1, SCAP, SCAPER, SCARA3, SCARB1, SCARB2, SCARF1, SCARNA13, SCARNA16, SCARNA17, SCARNA2, SCAT1, SCAT2,
SCAT8, SCCPDH, SCD, SCD5, SCEL-AS1, SCFD1, SCFD2, SCG2, SCG3, SCG5, SCGB1D2, SCGB2A2, SCGB2B2, SCGN, SCHIP1, SCIRT, SCLT1, SCLY, SCMH1, SCMH1-DT, SCML1, SCML2, SCML4, SCN1A, SCN1B,
SCN2A, SCN3B, SCN4A, SCN4B, SCN8A, SCN9A, SCNN1A, SCNN1B, SCNN1D, SCNN1G, SCO1, SCO2, SCOC, SCP2, SCPEP1, SCRIB, SCRN1, SCRN2, SCRN3, SCRT1, SCRT2, SCTR-AS1, SCUBE1, SCUBE1-AS1, SCUBE3,
SCX, SCYL1, SCYL2, SCYL3, SDAD1, SDAD1P1, SDC1, SDC2, SDC4, SDCBP, SDCBP2, SDCBP2-AS1, SDCCAG8, SDE2, SDF2, SDF2L1, SDF4, SDHA, SDHAF1, SDHAF2, SDHAF3, SDHAF4, SDHAP1, SDHAP2, SDHAP3,
SDHAP4, SDHB, SDHC, SDHD, SDK1, SDR39U1, SDR42E2, SDSL, SEC11A, SEC11C, SEC13, SEC14L1, SEC14L2, SEC14L4, SEC14L5, SEC14L6, SEC16A, SEC1P, SEC22A, SEC22B, SEC22C, SEC23A, SEC23A-AS1, SEC23B, SEC23IP,
SEC24A, SEC24B, SEC24B-AS1, SEC24C, SEC24D, SEC31A, SEC61A1, SEC61A2, SEC61B, SEC61G, SEC61G-DT, SEC62, SEC63, SEC63P1, SECISBP2, SECISBP2L, SECTM1, SEH1L, SEL1L, SEL1L2, SEL1L3, SELENOF, SELENOH, SELENOI, SELENOK,
SELENOM, SELENON, SELENOO, SELENOOLP, SELENOP, SELENOS, SELENOT, SELENOV, SELENOW, SELL, SELPLG, SEM1, SEMA3A, SEMA3B, SEMA3C, SEMA3D, SEMA3E, SEMA3F, SEMA3F-AS1, SEMA3G, SEMA4A, SEMA4B, SEMA4C, SEMA4D, SEMA4F,
SEMA4G, SEMA5A, SEMA5B, SEMA6A, SEMA6A-AS1, SEMA6B, SEMA6C, SEMA6D, SEMA7A, SENCR, SENP1, SENP2, SENP3, SENP5, SENP6, SENP7, SENP8, SEPHS1, SEPSECS, SEPTIN1, SEPTIN10, SEPTIN11, SEPTIN2, SEPTIN3, SEPTIN5,
SEPTIN7, SEPTIN7-DT, SEPTIN7P1, SEPTIN7P12, SEPTIN7P13, SEPTIN7P2, SEPTIN7P6, SEPTIN7P8, SEPTIN7P9, SEPTIN8, SEPTIN9, SEPTIN9-DT, SERAC1, SERBP1, SERF2, SERGEF, SERHL, SERHL2, SERINC1, SERINC2, SERINC3, SERINC4, SERINC5, SERP1, SERPINA1,
SERPINA10, SERPINA11, SERPINA12, SERPINA3, SERPINA5, SERPINA6, SERPINA7, SERPINB1, SERPINB6, SERPINB8, SERPINB9, SERPINC1, SERPINE1, SERPINE2, SERPINE3, SERPINF1, SERPINF2, SERPING1, SERPINH1, SERPINI1, SERTAD1, SERTAD2, SERTAD3, SERTAD3-AS1, SESN1,
SESN2, SESN3, SESTD1, SET, SETBP1, SETBP1-DT, SETD1A, SETD1B, SETD2, SETD3, SETD4, SETD5, SETD6, SETD9, SETDB1, SETDB2, SETMAR, SETP6, SETSIP, SETX, SEZ6, SEZ6L2, SF1, SF3A1, SF3A2,
SF3A3, SF3B1, SF3B2, SF3B3, SF3B4, SF3B5, SF3B6, SFI1, SFMBT1, SFMBT2, SFPQ, SFR1, SFRP4, SFSWAP, SFT2D1, SFT2D2, SFT2D3, SFTA2, SFTPB, SFXN1, SFXN2, SFXN3, SFXN4, SFXN5, SGCB,
SGCE, SGIP1, SGK1, SGK2, SGK3, SGMS1, SGMS2, SGO1, SGO2, SGPL1, SGPP1, SGSH, SGSM1, SGSM2, SGSM3, SGTA, SGTB, SH2B1, SH2B2, SH2B3, SH2D2A, SH2D3A, SH2D3C, SH2D4A, SH2D5,
SH2D6, SH2D7, SH3BGR, SH3BGRL2, SH3BGRL3, SH3BP1, SH3BP2, SH3BP4, SH3BP5, SH3BP5L, SH3D19, SH3GL1, SH3GLB1, SH3GLB2, SH3KBP1, SH3PXD2A, SH3PXD2A-AS1, SH3PXD2B, SH3RF1, SH3RF2, SH3RF3, SH3TC1, SH3TC2, SH3TC2-DT, SH3YL1,
SHANK1, SHANK2, SHARPIN, SHB, SHBG, SHC1, SHC2, SHC4, SHCBP1, SHCBP1L, SHD, SHE, SHF, SHFL, SHH, SHISA2, SHISA5, SHISA6, SHISAL2A, SHKBP1, SHLD1, SHLD2, SHLD3, SHMT1, SHMT2,
SHOC2, SHOX2, SHPK, SHPRH, SHQ1, SHROOM1, SHROOM3, SHTN1, SIAE, SIAH1, SIAH2, SIDT2, SIGIRR, SIGLEC10, SIGLEC12, SIGLEC15, SIGLEC17P, SIGLEC6, SIGLEC7, SIGLECL1, SIGMAR1, SIK2, SIK3, SIKE1, SIL1,
SIM1, SIM2, SIMC1, SIN3A, SIN3B, SINHCAF, SIPA1, SIPA1L1, SIPA1L3, SIRAL1, SIRAL2, SIRPA, SIRPB1, SIRPB2, SIRPD, SIRPG-AS1, SIRT1, SIRT2, SIRT3, SIRT4, SIRT5, SIRT6, SIRT7, SIT1, SIVA1,
SIX1, SIX2, SIX4, SIX5, SKA1, SKA2, SKA3, SKAP1, SKAP1-AS2, SKAP2, SKI, SKIC2, SKIC3, SKIC8, SKIDA1, SKIL, SKOR1, SKOR1-AS1, SKP1, SKP2, SLA, SLA2, SLAIN1, SLAIN2, SLAMF1,
SLBP, SLC10A2, SLC10A3, SLC10A7, SLC11A2, SLC12A1, SLC12A2, SLC12A2-DT, SLC12A4, SLC12A5, SLC12A5-AS1, SLC12A6, SLC12A7, SLC12A8, SLC12A9, SLC12A9-AS1, SLC13A2, SLC13A3, SLC13A5, SLC14A1, SLC14A2, SLC15A3, SLC15A4, SLC16A1, SLC16A10,
SLC16A13, SLC16A14P1, SLC16A3, SLC16A5, SLC16A6, SLC16A7, SLC16A9, SLC17A1, SLC17A2, SLC17A4, SLC17A5, SLC17A6, SLC17A7, SLC17A8, SLC17A9, SLC18A1, SLC18B1, SLC19A1, SLC19A2, SLC19A3, SLC1A2, SLC1A2-AS2, SLC1A3, SLC1A4, SLC1A5,
SLC1A6, SLC1A7, SLC20A1, SLC20A2, SLC22A10, SLC22A11, SLC22A15, SLC22A16, SLC22A2, SLC22A20P, SLC22A23, SLC22A31, SLC22A4, SLC22A5, SLC22A6, SLC22A7, SLC22A9, SLC23A1, SLC23A2, SLC24A1, SLC24A4, SLC25A1, SLC25A10, SLC25A11, SLC25A12,
SLC25A13, SLC25A14, SLC25A15, SLC25A16, SLC25A17, SLC25A18, SLC25A19, SLC25A2, SLC25A20, SLC25A22, SLC25A23, SLC25A24, SLC25A25, SLC25A26, SLC25A28, SLC25A29, SLC25A3, SLC25A30, SLC25A32, SLC25A33, SLC25A34, SLC25A35, SLC25A36, SLC25A37, SLC25A38,
SLC25A39, SLC25A39P2, SLC25A4, SLC25A40, SLC25A42, SLC25A43, SLC25A44, SLC25A45, SLC25A46, SLC25A47, SLC25A48, SLC25A5, SLC25A5-AS1, SLC25A51, SLC25A52, SLC25A53, SLC25A6, SLC26A1, SLC26A10P, SLC26A11, SLC26A2, SLC26A5, SLC26A6, SLC26A8, SLC26A9,
SLC27A1, SLC27A2, SLC27A3, SLC27A4, SLC27A5, SLC28A1, SLC28A2-AS1, SLC29A1, SLC29A2, SLC29A3, SLC29A4, SLC2A1, SLC2A1-DT, SLC2A10, SLC2A11, SLC2A12, SLC2A13, SLC2A14, SLC2A2, SLC2A3, SLC2A4, SLC2A4RG, SLC2A5, SLC2A6, SLC2A8,
SLC2A9, SLC2A9-AS1, SLC30A1, SLC30A10, SLC30A2, SLC30A3, SLC30A4, SLC30A5, SLC30A6, SLC30A6-DT, SLC30A7, SLC30A9, SLC31A1, SLC31A2, SLC33A1, SLC33A2, SLC34A1, SLC34A3, SLC35A1, SLC35A2, SLC35A3, SLC35A4, SLC35A5, SLC35B1, SLC35B2,
SLC35B3, SLC35B4, SLC35C1, SLC35D1, SLC35D2, SLC35D4, SLC35E1, SLC35E2B, SLC35E3, SLC35E4, SLC35F2, SLC35F3, SLC35F5, SLC35F6, SLC35G1, SLC35G2, SLC35H1, SLC36A1, SLC36A4, SLC37A1, SLC37A2, SLC37A3, SLC37A4, SLC38A1, SLC38A10,
SLC38A12, SLC38A2, SLC38A2-AS1, SLC38A3, SLC38A4, SLC38A4-AS1, SLC38A6, SLC38A7, SLC38A9, SLC39A1, SLC39A10, SLC39A11, SLC39A13, SLC39A13-AS1, SLC39A14, SLC39A3, SLC39A4, SLC39A6, SLC39A7, SLC39A8, SLC39A9, SLC3A1, SLC3A2, SLC40A1, SLC41A1,
SLC41A2, SLC41A3, SLC41A3-AS1, SLC43A1, SLC43A2, SLC43A3, SLC44A1, SLC44A2, SLC44A3, SLC44A3-AS1, SLC44A4, SLC45A3, SLC45A4, SLC46A1, SLC46A2, SLC48A1, SLC49A3, SLC49A4, SLC4A11, SLC4A1AP, SLC4A2, SLC4A3, SLC4A7, SLC4A8, SLC4A8-AS1,
SLC4A9, SLC50A1, SLC51A, SLC51B, SLC52A2, SLC52A3, SLC5A2, SLC5A3, SLC5A4P1, SLC5A6, SLC5A9, SLC60A1, SLC60A2, SLC60A2-DT, SLC61A1, SLC66A1, SLC66A2, SLC66A3, SLC67A1, SLC67A2, SLC68A1, SLC6A12, SLC6A13, SLC6A15, SLC6A3,
SLC6A6, SLC6A8, SLC6A9, SLC71A1, SLC71A2, SLC71A3P, SLC75A1, SLC7A1, SLC7A11, SLC7A2, SLC7A5, SLC7A5-AS1, SLC7A5P1, SLC7A6, SLC7A6OS, SLC7A7, SLC7A8, SLC7A9, SLC8A1, SLC8A2, SLC8B1, SLC9A1, SLC9A2, SLC9A3, SLC9A3-OT1,
SLC9A5, SLC9A6, SLC9A7, SLC9A7P1, SLC9A8, SLC9B1, SLC9B2, SLC9D1, SLCO2A1, SLCO2B1, SLCO3A1, SLCO4A1, SLCO4A1-AS1, SLCO4C1, SLCO5A1, SLCO5A1-AS1, SLF1, SLF2, SLFN11, SLFN12, SLFN12L, SLFN13, SLFN5, SLIRP, SLIRP-OT1,
SLIT3, SLITRK2, SLITRK5, SLITRK6, SLK, SLMAP, SLN, SLTM, SLU7, SLURP1, SLX4, SLX4IP, SLX9, SMAD1, SMAD2, SMAD3, SMAD3-AS1, SMAD4, SMAD5, SMAD6, SMAD7, SMAGP, SMAP1, SMAP2, SMARCA1,
SMARCA2, SMARCA4, SMARCA5, SMARCAD1, SMARCAD1-DT, SMARCAL1, SMARCB1, SMARCC1, SMARCC2, SMARCD1, SMARCD2, SMARCD3, SMARCE1, SMASR, SMC1A, SMC1B, SMC2, SMC3, SMC4, SMC5, SMC6, SMCHD1, SMCO4, SMCR2, SMCR8,
SMDT1, SMG1, SMG1P1, SMG1P3, SMG1P5, SMG5, SMG6, SMG7, SMG7-AS1, SMG8, SMG9, SMIM1, SMIM10, SMIM10L1, SMIM10L2A, SMIM11P2, SMIM12, SMIM13, SMIM14, SMIM14-DT, SMIM15, SMIM19, SMIM2-AS1, SMIM20, SMIM22,
SMIM24, SMIM26, SMIM29, SMIM29-AS1, SMIM30, SMIM32, SMIM35, SMIM43, SMIM5, SMIM7, SMKR1, SMLR1, SMNDC1, SMO, SMOC1, SMOC2, SMOX, SMPD1, SMPD2, SMPD3, SMPD4, SMPD4BP, SMPDL3A, SMS, SMTN,
SMTNL2, SMU1, SMUG1, SMURF1, SMURF2, SMYD2, SMYD3, SMYD3-AS1, SMYD4, SMYD5, SNAI1, SNAI2, SNAI3, SNAI3-AS1, SNAP23, SNAP25-AS1, SNAP29, SNAP47, SNAP91, SNAPC1, SNAPC2, SNAPC3, SNAPC5, SNAPIN, SNCAIP-AS2,
SNCAIP-AS3, SNCB, SNCG, SND1, SNED1, SNF8, SNHG1, SNHG10, SNHG11, SNHG12, SNHG15, SNHG16, SNHG17, SNHG19, SNHG20, SNHG21, SNHG25, SNHG26, SNHG28, SNHG29, SNHG3, SNHG31, SNHG32, SNHG33, SNHG4,
SNHG5, SNHG7, SNHG8, SNIP1, SNN, SNORA13, SNORA14B, SNORA16A, SNORA17A, SNORA21, SNORA24, SNORA24B, SNORA26, SNORA44, SNORA48, SNORA50C, SNORA53, SNORA57, SNORA60, SNORA61, SNORA71D, SNORA73A, SNORA74C-1, SNORA77B, SNORA78,
SNORA7A, SNORA80B, SNORC, SNORD100, SNORD101, SNORD104, SNORD108, SNORD115-10, SNORD118, SNORD121B, SNORD125, SNORD12C, SNORD13, SNORD15A, SNORD1C, SNORD2, SNORD23, SNORD25, SNORD26, SNORD27, SNORD28, SNORD32A, SNORD33, SNORD34, SNORD37,
SNORD38A, SNORD3J, SNORD42B, SNORD43, SNORD45C, SNORD46, SNORD48, SNORD49A, SNORD51, SNORD54, SNORD55, SNORD58B, SNORD59A, SNORD60, SNORD84, SNORD95, SNORD99, snoZ196, SNRK, SNRNP200, SNRNP25, SNRNP27, SNRNP35, SNRNP40, SNRNP48,
SNRNP70, SNRPA, SNRPA1, SNRPA1-DT, SNRPB, SNRPB2, SNRPC, SNRPD1, SNRPD2, SNRPD3, SNRPE, SNRPF, SNRPF-DT, SNRPG, SNRPGP12, SNRPN, SNTA1, SNTB1, SNTB1-AS2, SNTB2, SNTG1, SNTG2, SNU13, SNUPN, SNURF,
SNW1, SNX1, SNX10, SNX10-AS1, SNX11, SNX12, SNX13, SNX14, SNX15, SNX16, SNX17, SNX18, SNX19, SNX2, SNX20, SNX21, SNX22, SNX24, SNX25, SNX25P1, SNX27, SNX29, SNX29P2, SNX3, SNX30,
SNX30-DT, SNX31, SNX32, SNX33, SNX4, SNX5, SNX6, SNX7, SNX8, SNX9, SOAT1, SOAT2, SOBP, SOCS1, SOCS2, SOCS2-AS1, SOCS3, SOCS3-DT, SOCS4, SOCS5, SOCS5P5, SOCS6, SOCS7, SOD1, SOD2,
SOHLH1, SON, SORBS1, SORBS2, SORBS3, SORD, SORD2P, SORL1, SORL1-AS1, SORT1, SOS1, SOS2, SOWAHB, SOWAHC, SOWAHCP5, SOWAHD, SOX1, SOX1-OT, SOX11, SOX12, SOX13, SOX14, SOX18, SOX2-OT, SOX21-AS1,
SOX30, SOX5, SOX6, SOX8, SOX9, SOX9-AS1, SP1, SP100, SP140L, SP2, SP3, SP4, SP5, SP6, SP7, SP8, SP9, SPA17, SPACA1, SPACA5, SPACA6, SPACA6-AS1, SPACA9, SPAG1, SPAG16,
SPAG17, SPAG4, SPAG5, SPAG6, SPAG7, SPAG8, SPAG9, SPAM1, SPARC, SPART, SPART-AS1, SPAST, SPATA1, SPATA12, SPATA13, SPATA13-AS1, SPATA17, SPATA2, SPATA20, SPATA22, SPATA24, SPATA2L, SPATA31G1, SPATA32, SPATA33,
SPATA4, SPATA41, SPATA6, SPATA6L, SPATA7, SPATC1, SPATC1L, SPATS1, SPATS2, SPATS2L, SPC24, SPC25, SPCS1, SPCS2, SPCS3, SPCS3-AS1, SPDL1, SPDYA, SPECC1, SPECC1-DT, SPECC1L, SPECC1L-ADORA2A, SPEF1, SPEF2, SPEG,
SPEN, SPEN-AS1, SPESP1, SPG11, SPG21, SPHK1, SPHK2, SPHKAP, SPI1, SPIB, SPICE1, SPICP4, SPIDR, SPIN1, SPIN2B, SPIN4, SPINDOC, SPINK1, SPINK5, SPINT1, SPINT1-AS1, SPINT2, SPIRE1, SPIRE2, SPMIP10,
SPMIP2, SPMIP4, SPMIP6, SPN, SPNS1, SPNS2, SPNS3, SPOCD1, SPOCK1, SPOCK2, SPOCK3, SPON2, SPOP, SPOPL, SPOUT1, SPP1, SPPL2A, SPPL2B, SPPL3, SPR, SPRED1, SPRED2, SPRED3, SPRING1, SPRR2A,
SPRTN, SPRY1, SPRY2, SPRY4, SPRYD3, SPRYD4, SPRYD7, SPSB1, SPSB3, SPSB4, SPTAN1, SPTB, SPTBN1, SPTBN2, SPTBN4, SPTBN5, SPTLC1, SPTLC2, SPTSSA, SPTY2D1, SPX, SQLE, SQLE-DT, SQOR, SQSTM1
